Organism: Homo sapiens
Source: Probes & Drugs

Targets (4):
- AKR1C1 (aldo-keto reductase family 1 member C1): biochemical pActivity 4.64
- AKR1C2 (aldo-keto reductase family 1 member C2): biochemical pActivity 4.82
- AKR1C3 (aldo-keto reductase family 1 member C3): biochemical pActivity 7.21
- AKR1C4 (aldo-keto reductase family 1 member C4): biochemical pActivity 4.2

Compound: AKR1C3-IN-4
